Gene set: GOBP_KETONE_METABOLIC_PROCESS
Species: Homo sapiens
Database: MSigDB 2026.2.Hs, GO biological process
Description: ketone metabolic process
Exact source: GO:0042180

Members (210):
ABCB11, ABCD1, ABCD2, ACACB, ACADL, ACADVL, ADCK2, ADH4, ADIPOQ, ADM, AIFM2, AKR1A1, AKR1B1, AKR1B10, AKR1C1, AKR1C2, AKR1C3, AKR1C4, AKR7A2, AKT1, AKT2, ANGPTL4, APOA4, APOA5, APOC1,
APOC2, APOC3, APPL2, AVP, AVPR1A, BCKDK, BDH1, BGLAP, BMP2, BMP5, BMP6, BRCA1, CACNA1H, CAV1, CBR1, CBR3, CBR4, CD74, CEACAM1, CES1, CLCN2, COP1, COQ2, COQ3, COQ4,
COQ5, COQ6, COQ7, COQ8A, COQ8B, COQ9, CPT1A, CREB1, CYP11A1, CYP11B1, CYP11B2, CYP17A1, CYP21A2, CYP2B6, CYP46A1, CYP4F11, CYP4F12, CYP4F2, CYP4F3, CYP4F8, CYP7A1, DAB2, DCAF5, DGAT2, DGKQ,
DHRS4, DHRS9, DKK3, DKKL1, EDN1, EDN2, EDNRB, EGR1, EIF6, ELOVL5, ERLIN1, ERLIN2, ETFBKMT, FABP3, FABP5, FANCD2OS, FDX2, FDXR, FGF19, FGFR4, FSHB, GATD1, GDF15, GGCX, GHSR,
GIP, GLO1, GPIHBP1, GPRC6A, H6PD, HAGH, HSD11B2, HSD17B1, HSD17B10, HSD17B3, HSD17B6, HSD3B1, IL1B, INS, IRS1, IRS2, KAT2B, KIF12, KLHL25, LHB, LONP2, LPGAT1, MFSD2A, MID1IP1, MIR132,
MIR182, MIR185, MIR204, MIR30C1, MIR33A, MIR342, MIR548P, MIR766, MIR96, MLXIPL, MLYCD, MTLN, NCOR1, NCOR2, NDUFA9, NME1, NMT1, NQO1, NQO2, NR1D1, NR1H2, NR1H3, NR1H4, PANK2, PARK7,
PDK1, PDK2, PDK3, PDK4, PDP1, PDPR, PDSS1, PDSS2, PGK1, PIBF1, PLA2G3, PLAA, PLIN5, PNKD, PPARA, PPARD, PPARG, PPARGC1A, PPTC7, PRKAG2, PRMT3, PROX1, PTGS2, RDH10, REST,
RTN4IP1, SCP2, SIRT1, SIRT2, SIRT4, SIRT5, SIRT6, SLC22A13, SLC45A3, SOX9, SRD5A1, SRD5A2, STAR, STARD4, STARD7, SULT1C4, TPI1, TPK1, TRIB3, TWIST1, TYSND1, UBIAD1, UBR4, UGT1A1, UGT1A10,
UGT1A3, UGT1A4, UGT1A6, UGT1A7, UGT1A8, UGT1A9, VKORC1, VKORC1L1, WDTC1, WNT4
